eosinophil migration
Homo sapiens, Harmonizome dataset GO Biological Process Annotations 2023

The movement of an eosinophil within or between different tissues and organs of the body. (Gene Ontology, GO_0072677)

Link: http://amigo.geneontology.org/amigo/term/GO_0072677
Set type: biological process
Association: gene-biological process associations from curated gene annotations
Measurement: association by literature curation

Genes (25):
- CCL7 (C-C motif chemokine ligand 7)
- CCL4 (C-C motif chemokine ligand 4)
- CCL8 (C-C motif chemokine ligand 8)
- CCL24 (C-C motif chemokine ligand 24)
- CCL16 (C-C motif chemokine ligand 16)
- CCL13 (C-C motif chemokine ligand 13)
- CCL18 (C-C motif chemokine ligand 18)
- XCL2 (X-C motif chemokine ligand 2)
- CCL15 (C-C motif chemokine ligand 15)
- CCL22 (C-C motif chemokine ligand 22)
- CCL5 (C-C motif chemokine ligand 5)
- LGALS3 (galectin 3)
- CCL26 (C-C motif chemokine ligand 26)
- CCL14 (C-C motif chemokine ligand 14)
- CCL2 (C-C motif chemokine ligand 2)
- CCL3 (C-C motif chemokine ligand 3)
- CCL11 (C-C motif chemokine ligand 11)
- CX3CL1 (C-X3-C motif chemokine ligand 1)
- CCL3L1 (C-C motif chemokine ligand 3 like 1)
- CCL23 (C-C motif chemokine ligand 23)
- MEN1 (menin 1)
- XCL1 (X-C motif chemokine ligand 1)
- CCL4L1 (C-C motif chemokine ligand 4 like 1)
- CCL25 (C-C motif chemokine ligand 25)
- CCL1 (C-C motif chemokine ligand 1)
